Organism: Danio rerio
Source: Gene Ontology annotations
Aspect: molecular function
Evidence codes: IEA electronic annotation

Genes annotated directly (2):
- pgls: enables, IEA
- h6pd (hexose-6-phosphate dehydrogenase/glucose 1-dehydrogenase): enables, IEA

GO term: 6-phosphogluconolactonase activity
Catalysis of the reaction: 6-O-phosphono-D-glucono-1,5-lactone + H2O = 6-phospho-D-gluconate + H+.
Identifier: GO:0017057
Parent terms: is a carboxylic ester hydrolase activity
